GO term: NF-kappaB binding
Species: Danio rerio
Database: Gene Ontology annotations
Description: Binding to NF-kappaB, a transcription factor for eukaryotic RNA polymerase II promoters.
Identifier: GO:0051059
Parent terms: is a RNA polymerase II-specific DNA-binding transcription factor binding
Aspect: molecular function
Evidence codes: IBA biological aspect of ancestor

Genes annotated directly: enables, IBA (4):
- bcl10 (BCL10 immune signaling adaptor)
- nfkbiaa (nuclear factor of kappa light polypeptide gene enhancer in B-cells inhibitor, alpha a)
- commd6 (COMM domain containing 6)
- faf1 (Fas associated factor 1)
